MP_ABSENT_HEART_RIGHT_VENTRICLE
Mus musculus, MSigDB 2026.2.Mm, Mammalian Phenotype Ontology

missing the lower right chamber of the heart

Exact source: MP:0003872

Members (6):
Foxh1, Gng5, Hand2, Hand2os1, Isl1, Lefty2
